CD8aa(II) thymocyte, thymus
Homo sapiens, Human Reference Atlas ASCT+B tables

Located in: medulla of thymus
Organ: thymus
References: https://doi.org/10.1126/science.aay3224

Gene markers (10):
ACTN1 CD7 CTSW HCST IKZF2 MME SMC4 SMIM24 TRGC2 ZNF683
